Organism: Canis lupus familiaris
Source: Gene Ontology annotations
Aspect: cellular component
Evidence codes: IBA biological aspect of ancestor; IEA electronic annotation; ISS sequence or structural similarity

Genes annotated directly (11):
- ALCAM (activated leukocyte cell adhesion molecule): located in, IEA; ISS
- KCNA2 (potassium voltage-gated channel subfamily A member 2): located in, ISS; IEA
- SCN10A (sodium voltage-gated channel alpha subunit 10): located in, IEA | is active in, IBA
- PLEC (plectin): is active in, IEA
- GHRL (ghrelin and obestatin prepropeptide): located in, ISS; IEA
- VIM (vimentin): located in, ISS; IEA
- BMPR2 (bone morphogenetic protein receptor type 2): is active in, IEA
- NLGN2 (neuroligin 2): is active in, IEA
- MDGA1 (MAM domain containing glycosylphosphatidylinositol anchor 1): is active in, IBA; IEA | located in, IEA
- MTPN (myotrophin): located in, ISS
- GABRD (gamma-aminobutyric acid type A receptor subunit delta): part of, IEA

Genes annotated directly: located in, IEA (154):
A0A8I3PXP0, ABR, ACADM, ADAM21, ADGRL1, AQP1, ARL8B, ATAT1, ATG5, ATL1, ATOH7, ATP1A1, ATP7A, AZIN2, BACE1, BCAR1, BCR, BDNF, BIN1, BOC, BSG, CADM1, CADM2, CALB1, CD2AP,
CDH2, CDK5, CIB1, CLCN2, CNTN1, CNTN4, COBL, COMT, CORO1A, CPT1C, CTNNA2, DAB2IP, DCC, DHX36, DIP2B, DPYSL2, DRD2, DSP, DST, DVL1, ELAVL4, EPHA4, EPHB1, EPHB2, EVX1,
FEZ1, FKBP15, FLRT3, FZD3, GABRA2, GAD1, GAD2, GAP43, GARS1, GPER1, HDAC6, HMCN1, HOMER1, HTR2A, IGHMBP2, IGSF9B, IL1RAPL1, INSR, IRX3, KATNB1, KCNA1, KCNA6, KCNAB2, KCNK4, KIF21A,
KIF21B, KLHL24, L1CAM, LPAR3, LRP2, LRRK2, MACO1, MAPK8IP1, MAPK8IP3, MAPT, MDGA2, MYCBP2, MYH14, MYO1D, N4BP3, NAV2, NDEL1, NECAB2, NFASC, NGF, NMNAT2, NPTN, NRN1L, NRP1, NTF3,
NTF4, NTNG2, NTRK2, OPRM1, PALM, PALS1, PINK1, PLEKHG5, PLXND1, PPFIA2, PPT1, PRKAA1, PRKAA2, PRSS12, PSEN1, PTPRS, PVALB, RIN3, ROBO4, SARM1, SCN1B, SCN2B, SCN8A, SDK2, SETX,
SHTN1, SLC38A1, SLC38A7, SLC6A2, SLC6A3, SLC8A1, SLC8A2, SMN, SNCA, SNCG, SPAST, SPEGNB, STX1B, SYAP1, SYN1, SYT1, SYT5, SYT7, TAOK2, TENM3, TGFB2, TMEM108, TMEM230, TRPV2, TUBB3,
UHMK1, WDFY3, ZFP91, ZPR1

Genes annotated directly: is active in, IBA | located in, IEA (59):
- A0A8I3PND8
- A0A8I3Q0E9
- ADGRL3 (adhesion G protein-coupled receptor L3)
- BSN (bassoon presynaptic cytomatrix protein)
- CALCR (calcitonin receptor)
- CCK (cholecystokinin)
- CCSAP (centriole, cilia and spindle associated protein)
- CD200 (CD200 molecule)
- CNTN2 (contactin 2)
- CNTN3 (contactin 3)
- CNTN5 (contactin 5)
- CNTN6 (contactin 6)
- DCTN1 (dynactin subunit 1)
- DSCAM (DS cell adhesion molecule)
- DSCAML1 (DS cell adhesion molecule like 1)
- FEZ2 (fasciculation and elongation protein zeta 2)
- GSK3A (glycogen synthase kinase 3 alpha)
- GSK3B (glycogen synthase kinase 3 beta)
- HCN1 (hyperpolarization activated cyclic nucleotide gated potassium channel 1)
- HCN2 (hyperpolarization activated cyclic nucleotide gated potassium and sodium channel 2)
- HCN3 (hyperpolarization activated cyclic nucleotide gated potassium channel 3)
- HCN4 (hyperpolarization activated cyclic nucleotide gated potassium channel 4)
- HTT (huntingtin)
- IGF1R (insulin like growth factor 1 receptor)
- INSRR (insulin receptor related receptor)
- KCNA3 (potassium voltage-gated channel subfamily A member 3)
- KCNA4 (potassium voltage-gated channel subfamily A member 4)
- KCNB1 (potassium voltage-gated channel subfamily B member 1)
- LOC119881742 (receptor-type tyrosine-protein phosphatase F-like)
- LOC607206 (vimentin-like)
- MAP6 (microtubule associated protein 6)
- MYOT (myotilin)
- NEFH (neurofilament heavy chain)
- NEFL (neurofilament light chain)
- NEFM (neurofilament medium chain)
- NRP2 (neuropilin 2)
- NTRK1 (neurotrophic receptor tyrosine kinase 1)
- NTRK3 (neurotrophic receptor tyrosine kinase 3)
- PALLD (palladin, cytoskeletal associated protein)
- PCLO (piccolo presynaptic cytomatrix protein)
- PRPH (peripherin)
- PTK7 (protein tyrosine kinase 7 (inactive))
- RUFY3 (RUN and FYVE domain containing 3)
- SCN11A (sodium voltage-gated channel alpha subunit 11)
- SCN1A (sodium voltage-gated channel alpha subunit 1)
- SEMA3A (semaphorin 3A)
- SLC5A7 (solute carrier family 5 member 7)
- SLC6A1 (solute carrier family 6 member 1)
- SLC8A3 (solute carrier family 8 member A3)
- SPG11 (SPG11 vesicle trafficking associated, spatacsin)
- SSNA1 (SS nuclear autoantigen 1)
- SYT11 (synaptotagmin 11)
- SYT13 (synaptotagmin 13)
- SYT2 (synaptotagmin 2)
- SYT4 (synaptotagmin 4)
- SYT8 (synaptotagmin 8)
- TH (tyrosine hydroxylase)
- UNC80 (unc-80 homolog, NALCN channel complex subunit)
- VSTM5 (V-set and transmembrane domain containing 5)

Genes annotated directly: is active in, IBA (23):
- SCN5A (sodium voltage-gated channel alpha subunit 5)
- MAP4 (microtubule associated protein 4)
- CHRNA7 (cholinergic receptor nicotinic alpha 7 subunit)
- SCN2A (sodium voltage-gated channel alpha subunit 2)
- ACTBL2 (actin beta like 2)
- ACTG1 (actin gamma 1)
- CAMK2B (calcium/calmodulin dependent protein kinase II beta)
- RAB3A (RAB3A, member RAS oncogene family)
- RAB5A (RAB5A, member RAS oncogene family)
- CAMK2G (calcium/calmodulin dependent protein kinase II gamma)
- SCN9A (sodium voltage-gated channel alpha subunit 9)
- MAPKAPK5 (MAPK activated protein kinase 5)
- SCN4A (sodium voltage-gated channel alpha subunit 4)
- CAMK2A (calcium/calmodulin dependent protein kinase II alpha)
- NRCAM (neuronal cell adhesion molecule)
- MAPKAPK3 (MAPK activated protein kinase 3)
- SCN3A (sodium voltage-gated channel alpha subunit 3)
- MAPKAPK2 (MAPK activated protein kinase 2)
- ROR1 (receptor tyrosine kinase like orphan receptor 1)
- CAMK2D (calcium/calmodulin dependent protein kinase II delta)
- MAP2 (microtubule associated protein 2)
- ACTL8 (actin like 8)
- MUSK (muscle associated receptor tyrosine kinase)

Further genes annotated to more specific terms (134):
SYBU, MBP, C1QL1, HSPB1, C9orf72, KCNC2, EXOC8, NGFR, TENM2, SLC1A1, ARMC10, OPHN1, LGI3, NAV1, DTNBP1, BLOC1S3, CALB2, CIB2, DPYSL3, TUBB4A, NOS1, SLC18A3, ARMCX3, TPX2, CNTNAP2,
BLOC1S1, UNC13B, FSCN1, MYO9A, TNN, CDK5R1, EXOC4, CIB3, LRRC7, KCNC3, HSP90AA1, NMU, NDRG2, MYOC, TPBG, UNC13C, LAMP5, CPLX3, HIF1A, SNCB, APP, STMN2, NTS, ARMCX1, ARMCX2,
TWF2, SCGN, LRRC4B, TSPOAP1, TRAK2, EPS8, AP3S2, CBARP, KCNMA1, OTX2, MICAL1, SIRT2, PNOC, IGF2BP1, NRSN1, HAP1, NAPB, FMR1, SLC18A2, DLG1, KCNC1, AP3M1, DAG1, ZFYVE27, CDH8,
ARL8A, WHRN, GHRH, MPP4, KIF5B, EXOC3, NAPA, PRKCG, AP3D1, DYNC1H1, COPG2, CPLX4, AP3M2, ERMN, BLOC1S2, BLOC1S4, PRKCB, UNC13A, INPP5J, ACTR10, AP3B2, AP1S1, SLC30A3, ARMCX6, MGARP,
FSCN3, TRAK1, ABITRAM, CPLX2, SLC18A1, AP3B1, SLC9A6, ANK3, KCNQ3, SLC32A1, DAGLA, EXOC6, DBN1, EXOC7, KCNC4, CRHR2, NFIB, HSBP1, GPM6A, HAPLN2, PRKCZ, COPA, APBB1, AP3S1, TRIM46,
PRNP, TOR1A, CYTH2, PENK, KCNAB1, PDYN, CPLX1, RAC3, PCDHGB1

GO term: axon
The long process of a neuron that conducts nerve impulses, usually away from the cell body to the terminals and varicosities, which are sites of storage and release of neurotransmitter.
Identifier: GO:0030424
Parent terms: is a neuron projection
Child terms with annotated genes: axon hillock (4); C-fiber (2); cerebellar mossy fiber (3); climbing fiber (2); main axon (27); axonal spine (1); hippocampal mossy fiber (4); distal axon (127); axon cytoplasm (34); parallel fiber (1)
